coenzyme A metabolic process
Arabidopsis thaliana, Gene Ontology annotations

The chemical reactions and pathways involving coenzyme A, 3'-phosphoadenosine-(5')diphospho(4')pantatheine, an acyl carrier in many acylation and acyl-transfer reactions in which the intermediate is a thiol ester.

Identifier: GO:0015936
Synonyms: CoA metabolism; coenzyme A metabolism
Parent terms: is a nucleoside phosphate metabolic process; is a sulfur compound metabolic process; is a purine-containing compound metabolic process
Child terms with annotated genes: coenzyme A biosynthetic process (14); coenzyme A catabolic process (3)
Aspect: biological process
Evidence codes: IEA electronic annotation

Genes annotated directly (2):
- HMG1 (hydroxy methylglutaryl CoA reductase 1): involved in, IEA
- HMG2 (3-hydroxy-3-methylglutaryl-CoA reductase 2): involved in, IEA

Further genes annotated to more specific terms (14):
AT2G17320, AT2G17340, AT4G35360, AT5G02080, ATCOAE, ATHAL3B, COAB, COAD, HAL3A, NUDT11, NUDT22, NUDX15, PANK1, PANK2
